# CUAGUAA

Organism: Sus scrofa
Source: miEAA, miRBase Seed family mature

microRNAs (1):
ssc-miR-628-3p
